# Ziprasidone TTD 00011922

Organism: Homo sapiens
Source: Enrichr library DSigDB
Set type: genes related to a drug: targets, kinase assay hits, perturbation signatures and literature links
Resource: http://tanlab.ucdenver.edu/DSigDB/DSigDBv1.0/

Genes (16):
- AHR (aryl hydrocarbon receptor)
- AR (androgen receptor)
- CHRFAM7A (CHRNA7 (exons 5-10) and FAM7A (exons A-E) fusion)
- CHRNA7 (cholinergic receptor nicotinic alpha 7 subunit)
- DRD1 (dopamine receptor D1)
- DRD2 (dopamine receptor D2)
- EHMT2 (euchromatic histone lysine methyltransferase 2)
- HTR1A (5-hydroxytryptamine receptor 1A)
- HTR1B (5-hydroxytryptamine receptor 1B)
- HTR1D (5-hydroxytryptamine receptor 1D)
- HTR1E (5-hydroxytryptamine receptor 1E)
- HTR2A (5-hydroxytryptamine receptor 2A)
- HTR2C (5-hydroxytryptamine receptor 2C)
- HTR7 (5-hydroxytryptamine receptor 7)
- NR3C1 (nuclear receptor subfamily 3 group C member 1)
- TDP1 (tyrosyl-DNA phosphodiesterase 1)
